MSC (musculin)
Homo sapiens, ChEA3, GTEx co-expression library

Content: the 300 genes whose expression follows the factor's most closely across GTEx samples

Co-expressed genes (300):
MSC-AS1, MTHFD1L, CD40, LINC01615, TRAF1, MTHFD2, VCAN, PTGIR, FBLIM1, WDFY1, KCNK15, MFGE8, LTBP1, SLC25A34-AS1, EFEMP1, POFUT4, FMOD, CD70, ACTB, TNFRSF11B, MIR155HG, CDH13, OGN, BGN, ASPN,
RFTN1, SLAMF1, EBI3, CD80, CALHM5, RECQL, IGFBP7, HAPLN3, EXT1, TMA16, STK38L, TAF1A, ZNF878, STAT1, AEBP1, IRF4, CCT8, SLC16A1-AS1, ENTPD1, LOXL1, ITGA11, CD151, THBS2, MTDH, PLEKHA8P1,
ZNF850, IFIH1, GSDME, ITGB5, ANTXR1, TLR7, TBXA2R, OAS2, ADPRH, AP3S1, LY75, SCARF2, ITGA8, TMSB4X, FOXL1, GLIS2, FN1, SOCS4, LTBP2, OMD, SLC25A32, NFKB1, TNFRSF13B, SUSD5, NOPCHAP1,
BCAS4, MGAT2, LINC01307, FCHSD2, C12orf75, SEC24D, MPG, CLECL1, TWSG1, MIR3142HG, MCOLN2, TRIM61, BFSP2, BATF3, ARHGAP17, ITGA10, MAPK1IP1L, ALG10B, LTA, CLEC17A, XXYLT1-AS2, PIK3CD-AS2, TNFRSF8, ALG10, BTLA,
INSIG2, MIR34AHG, NOX4, LINC00158, FBLN5, TMSB15B, FCER2, CKS1B, PAX5, BRCA2, TNF, IFNA2, CD58, LGALS14, LINC01449, HMHB1, ZEB1-AS1, FOXS1, ZNF670-ZNF695, SP100, HLA-DQA1, SLAMF7, LINC02544, PRKG1, SZRD1,
SULF1, LOXL3, FAS, KCNA5, LINC01732, DSCC1, TYW3, ZCCHC7, SRSF10, PTGIS, RUMY4, TNFSF9, HAUS7, MIR3681HG, TNFSF11, PXDC1, ZNF625, LGR6, FOXC2, GABPB1, YY2, RAB3GAP2, ERH, KTI12, USP18,
CACTIN-AS1, IL21R, SH3RF3, FAM111B, TTF2, FBXO5, POU2AF1, MGP, PALM2AKAP2, FRZB, LINC00670, P2RY10, CFAP97, CHSY1, POP1, PIF1, ADAMTS7, ECM2, CPXM2, LINC02539, CMKLR1, ZNF26, CRIP1, INHBA, ATP13A3,
GUSBP5, C1QTNF2, ZMAT3, GLIPR1, NCOA3, RUMY2, DDX18, ANXA6, POGLUT2, GPR15, ZNF597, SP2-AS1, C5orf34, SNX25, B3GNT2, SNRPG, METTL5, HDX, IL23R, MYO1D, LINC01694, SNRPB2, CSTF3-DT, HMCN1, CD226,
SLX4IP, ATP11C, NPR1, PDCD1LG2, PITPNB, LINC01056, C1QTNF1, MAGOHB, HAUS1, EED, PRDM6, MR1, CAVIN3, SUGCT, RFX5, ZNF724, TRIM5, C11orf24, LRRFIP1, TIFA, MTMR8, COL8A1, NFKBIE, CYB5R3, RGS3,
MCM3, PURPL, CCDC3, PCOLCE2, SNRPE, CD48, POGLUT3, LDHA, FADS3, TUBB, FOXC1, NEK6, SNRPD1, DLGAP4-AS1, VRK2, IFI44L, LPXN, C1orf54, EHD4, CCDC107, CTPS1, SCARNA9, EML2-AS1, RFC3, CCR8,
XRCC4, LINC00996, LSM6, RILPL2, PLEKHG7, GRK5, TNFRSF10B, TBX18, ANKRD33B, NGF, MYH9, LINC01684, COL21A1, MRAP2, PSMA1, IKZF3, ZBTB11-AS1, RNGTT, AICDA, MBNL1, BORA, E2F7, TCL1A, TMEM131L, ZSCAN20,
CASC18, PDGFA, HEYL, TNFRSF17, EIF2AK2, NBEAL1, RAN, IZUMO1R, SMAD7, MASTL, STAP1, VOPP1, FANCB, LOXL1-AS1, EVA1B, TYMS, CD274, ACTR3, MDFIC, SPN, OR2T3, RAD54B, ITGA4, C4orf46, MIR17HG
